Organism: Homo sapiens
Source: miEAA, MNDR precursor

microRNAs (44):
hsa-mir-1180, hsa-mir-1224, hsa-mir-1225, hsa-mir-1228, hsa-mir-1236, hsa-mir-1247, hsa-mir-1287, hsa-mir-1298, hsa-mir-137, hsa-mir-146a, hsa-mir-185, hsa-mir-1908, hsa-mir-1909, hsa-mir-1915, hsa-mir-25, hsa-mir-30c-2, hsa-mir-3126, hsa-mir-3151, hsa-mir-3177, hsa-mir-3190, hsa-mir-3192, hsa-mir-373, hsa-mir-505, hsa-mir-511, hsa-mir-514b,
hsa-mir-545, hsa-mir-582, hsa-mir-589, hsa-mir-600, hsa-mir-611, hsa-mir-615, hsa-mir-619, hsa-mir-627, hsa-mir-635, hsa-mir-641, hsa-mir-654, hsa-mir-662, hsa-mir-671, hsa-mir-675, hsa-mir-769, hsa-mir-885, hsa-mir-92a-2, hsa-mir-92b, hsa-mir-935

microRNA set: Supranuclear palsy progressive
